FER1L4 (Homo sapiens): relations recorded in curated interaction databases

FER1L4 interacts with ANLN (BioGRID) [PMID 31586073]; BMI1 (IntAct) [PMID 34316702]; FBXW8 (BioGRID) [PMID 31343991]; H2BC5 (IntAct/BioGRID) [PMID 30021884]; KIF20A (BioGRID) [PMID 31586073].